Organism: Mus musculus
Source: Gene Ontology annotations
Aspect: biological process
Evidence codes: IGI genetic interaction; IMP mutant phenotype

Genes annotated directly (4):
- Msx1 (msh homeobox 1): acts upstream of or within, IGI with Pax9 PMID:20123092 | involved in, IMP PMID:29148101
- Pax9 (paired box 9): acts upstream of or within, IGI with Msx1 PMID:20123092
- Shh (sonic hedgehog signaling molecule): involved in, IMP PMID:21447550
- Sp6 (trans-acting transcription factor 6): acts upstream of or within, IMP PMID:18156176

Further genes annotated to more specific terms (19):
- Ift88 (intraflagellar transport 88)
- Dmrt3 (doublesex and mab-3 related transcription factor 3)
- Ngfr (nerve growth factor receptor (TNFR superfamily, member 16))
- Rspo2 (R-spondin 2)
- Mir875 (microRNA 875)
- Bmp2 (bone morphogenetic protein 2)
- Ednra (endothelin receptor type A)
- Fgf8 (fibroblast growth factor 8)
- Tnfrsf11b (tumor necrosis factor receptor superfamily, member 11b (osteoprotegerin))
- Runx2 (runt related transcription factor 2)
- Wnt10a (WNT family member 10A)
- Apcdd1 (adenomatosis polyposis coli down-regulated 1)
- Cd34 (CD34 antigen)
- Apc (APC, WNT signaling pathway regulator)
- Edn1 (endothelin 1)
- Dicer1 (dicer 1, ribonuclease type III)
- Tgfb1 (transforming growth factor, beta 1)
- Bmp4 (bone morphogenetic protein 4)
- Csf1 (colony stimulating factor 1 (macrophage))

GO term: regulation of odontogenesis
Any process that modulates the frequency, rate or extent of the formation and development of a tooth or teeth.
Identifier: GO:0042481
Synonyms: regulation of tooth development
Parent terms: is a regulation of animal organ morphogenesis
Regulates: regulates odontogenesis
Child terms with annotated genes: positive regulation of odontogenesis (9); negative regulation of odontogenesis (3); regulation of odontogenesis of dentin-containing tooth (14)
